adapt
Homo sapiens, Harmonizome dataset GeneRIF Biological Term Annotations

Set type: biological term
Association: gene-biological term associations from literature-supported statements describing functions of genes
Measurement: association by literature curation

Genes (38):
- AGR2 (anterior gradient 2, protein disulphide isomerase family member)
- ASIC3 (acid sensing ion channel subunit 3)
- BCL2L11 (BCL2 like 11)
- BRCA1 (BRCA1 DNA repair associated)
- BRCA2 (BRCA2 DNA repair associated)
- CAPN1 (calpain 1)
- CD40 (CD40 molecule)
- CIDEC (cell death inducing DFFA like effector c)
- CRHR1 (corticotropin releasing hormone receptor 1)
- ESR1 (estrogen receptor 1)
- FYN (FYN proto-oncogene, Src family tyrosine kinase)
- GNAI1 (G protein subunit alpha i1)
- GPSM1 (G protein signaling modulator 1)
- HIF1A (hypoxia inducible factor 1 subunit alpha)
- HSPE1 (heat shock protein family E (Hsp10) member 1)
- IAPP (islet amyloid polypeptide)
- IMPDH1 (inosine monophosphate dehydrogenase 1)
- INS (insulin)
- KLRK1 (killer cell lectin like receptor K1)
- MAOB (monoamine oxidase B)
- MERTK (MER proto-oncogene, tyrosine kinase)
- MIR20A (microRNA 20a)
- MR1 (major histocompatibility complex, class I-related)
- PKM (pyruvate kinase M1/2)
- PPIL1 (peptidylprolyl isomerase like 1)
- RCAN1 (regulator of calcineurin 1)
- SLC16A1 (solute carrier family 16 member 1)
- SNW1 (SNW domain containing 1)
- SOD2 (superoxide dismutase 2)
- SPTAN1 (spectrin alpha, non-erythrocytic 1)
- SRPK1 (SRSF protein kinase 1)
- STIM1 (stromal interaction molecule 1)
- STIM2 (stromal interaction molecule 2)
- THRA (thyroid hormone receptor alpha)
- THRB (thyroid hormone receptor beta)
- TP53 (tumor protein p53)
- TRPM8 (transient receptor potential cation channel subfamily M member 8)
- VEGFA (vascular endothelial growth factor A)
